# cone-rod dystrophy 11

Organism: Danio rerio
Source: Alliance of Genome Resources disease annotations
Evidence codes: IEA electronic annotation

A cone-rod dystrophy that has material basis in heterozygous mutation in the RAX2 gene on chromosome 19p13.

Associated genes (2):
- rx1 (retinal homeobox gene 1): implicated via orthology, IEA based on RAX2 (Hsa)
- rx2 (retinal homeobox gene 2): implicated via orthology, IEA based on RAX2 (Hsa)

Identifier: DOID:0111018
Synonyms: CORD11
Parent terms: is a cone-rod dystrophy; is a retinitis pigmentosa
